Organism: Homo sapiens
Source: IntOGen compendium of mutational cancer drivers

Drivers (40):
- CLIP1 (CAP-Gly domain containing linker protein 1): loss of function, (1% of 288 samples, TCGA_WXS_CESC)
- FBXW7 (F-box and WD repeat domain containing 7): loss of function, (10% of 120 samples, CGCI_WGS_CESC_2020); (10% of 288 samples, TCGA_WXS_CESC)
- MED12 (mediator complex subunit 12): loss of function, (4% of 120 samples, CGCI_WGS_CESC_2020); (5% of 288 samples, TCGA_WXS_CESC)
- FAS (Fas cell surface death receptor): activating, (1% of 288 samples, TCGA_WXS_CESC)
- TGFBR2 (transforming growth factor beta receptor 2): loss of function, (2% of 288 samples, TCGA_WXS_CESC)
- SPEN (spen family transcriptional repressor): loss of function, (7% of 120 samples, CGCI_WGS_CESC_2020)
- NFE2L2 (NFE2 like bZIP transcription factor 2): activating, (4% of 288 samples, TCGA_WXS_CESC)
- ERCC3 (ERCC excision repair 3, TFIIH core complex helicase subunit): loss of function, (2% of 120 samples, CGCI_WGS_CESC_2020)
- MCM7 (minichromosome maintenance complex component 7): loss of function, (11% of 18 samples, PCAWG_WGS_CERVIX_SCC)
- MAPK1 (mitogen-activated protein kinase 1): activating, (4% of 120 samples, CGCI_WGS_CESC_2020); (4% of 288 samples, TCGA_WXS_CESC)
- BAP1 (BRCA1 associated deubiquitinase 1): loss of function, (3% of 288 samples, TCGA_WXS_CESC)
- KMT2C (lysine methyltransferase 2C): loss of function, (12% of 120 samples, CGCI_WGS_CESC_2020); (16% of 288 samples, TCGA_WXS_CESC)
- AKT1 (AKT serine/threonine kinase 1): activating, (2% of 288 samples, TCGA_WXS_CESC)
- LATS1 (large tumor suppressor kinase 1): loss of function, (3% of 288 samples, TCGA_WXS_CESC)
- CASP8 (caspase 8): loss of function, (4% of 120 samples, CGCI_WGS_CESC_2020); (5% of 288 samples, TCGA_WXS_CESC)
- SMAD4 (SMAD family member 4): loss of function, (3% of 288 samples, TCGA_WXS_CESC)
- HLA-B (major histocompatibility complex, class I, B): loss of function, (3% of 288 samples, TCGA_WXS_CESC)
- NF2 (NF2, moesin-ezrin-radixin like (MERLIN) tumor suppressor): loss of function, (1% of 288 samples, TCGA_WXS_CESC)
- KRAS (KRas proto-oncogene, GTPase): activating, (6% of 288 samples, TCGA_WXS_CESC)
- STK11 (serine/threonine kinase 11): loss of function, (3% of 120 samples, CGCI_WGS_CESC_2020); (5% of 288 samples, TCGA_WXS_CESC)
- PIK3CA (phosphatidylinositol-4,5-bisphosphate 3-kinase catalytic subunit alpha): activating, (11% of 18 samples, PCAWG_WGS_CERVIX_SCC); (27% of 120 samples, CGCI_WGS_CESC_2020); 1 more
- KLF5 (KLF transcription factor 5): loss of function, (2% of 288 samples, TCGA_WXS_CESC)
- NOTCH1 (notch receptor 1): loss of function, (8% of 120 samples, CGCI_WGS_CESC_2020); (6% of 288 samples, TCGA_WXS_CESC)
- TP63 (tumor protein p63): loss of function, (3% of 288 samples, TCGA_WXS_CESC)
- ERBB2 (erb-b2 receptor tyrosine kinase 2): activating, (4% of 120 samples, CGCI_WGS_CESC_2020); (5% of 288 samples, TCGA_WXS_CESC)
- SND1 (staphylococcal nuclease and tudor domain containing 1): activating, (3% of 120 samples, CGCI_WGS_CESC_2020)
- FAT1 (FAT atypical cadherin 1): loss of function, (12% of 120 samples, CGCI_WGS_CESC_2020); (8% of 288 samples, TCGA_WXS_CESC)
- PTEN (phosphatase and tensin homolog): loss of function, (2% of 120 samples, CGCI_WGS_CESC_2020); (5% of 288 samples, TCGA_WXS_CESC)
- BRCA2 (BRCA2 DNA repair associated): loss of function, (5% of 120 samples, CGCI_WGS_CESC_2020)
- CDK12 (cyclin dependent kinase 12): loss of function, (6% of 288 samples, TCGA_WXS_CESC)
- B2M (beta-2-microglobulin): loss of function, (1% of 288 samples, TCGA_WXS_CESC)
- SIRPA (signal regulatory protein alpha): loss of function, (1% of 288 samples, TCGA_WXS_CESC)
- ERBB3 (erb-b2 receptor tyrosine kinase 3): activating, (4% of 288 samples, TCGA_WXS_CESC)
- HLA-A (major histocompatibility complex, class I, A): loss of function, (6% of 120 samples, CGCI_WGS_CESC_2020); (2% of 288 samples, TCGA_WXS_CESC)
- TP53 (tumor protein p53): loss of function, (4% of 120 samples, CGCI_WGS_CESC_2020); (6% of 288 samples, TCGA_WXS_CESC)
- EIF3E (eukaryotic translation initiation factor 3 subunit E): activating, (2% of 288 samples, TCGA_WXS_CESC)
- KMT2D (lysine methyltransferase 2D): loss of function, (8% of 120 samples, CGCI_WGS_CESC_2020); (13% of 288 samples, TCGA_WXS_CESC)
- RB1 (RB transcriptional corepressor 1): loss of function, (3% of 288 samples, TCGA_WXS_CESC)
- ARID1A (AT-rich interaction domain 1A): loss of function, (4% of 288 samples, TCGA_WXS_CESC)
- EP300 (EP300 lysine acetyltransferase): loss of function, (11% of 18 samples, PCAWG_WGS_CERVIX_SCC); (7% of 120 samples, CGCI_WGS_CESC_2020); 1 more

Gene list: Driver genes in CESC
Parent terms: is a Cancer driver genes, all tumour types
